Organism: Homo sapiens
Source: miEAA, miRWalk Pathways mature

microRNAs (1):
hsa-miR-1-3p

microRNA set: P02784 Tyrosine biosynthesis
